GO Molecular Function Annotations 2015
Organism: Homo sapiens
Source: Harmonizome

HDDC3 (diphosphoric monoester hydrolase activity; Catalysis of the hydrolysis of a diphosphoester to give a diphosphate group and a free hydroxyl group. (Gene Ontology, GO_0016794))
SRD5A2 (sterol 5-alpha reductase activity; Catalysis of the removal of a C-5 double bond in the B ring of a sterol. (Gene Ontology, GO_0009917))
KYAT1, GFPT1, GFPT2 (l-glutamine aminotransferase activity; Catalysis of the transfer of an amino group from L-glutamine to an acceptor, usually a 2-oxo acid. (Gene Ontology, GO_0070548))
CS (citrate (si)-synthase activity; Catalysis of the reaction: acetyl-CoA + H2O + oxaloacetate = citrate + CoA, where the acetyl group is added to the si-face of oxaloacetate; acetyl-CoA thus provides the two carbon atoms of the pro-S carboxymethyl group. (Gene Ontology, GO_0004108))
BHMT, BHMT2 (betaine-homocysteine s-methyltransferase activity; Catalysis of the reaction: L-homocysteine + betaine = N,N-dimethylglycine + L-methionine. (Gene Ontology, GO_0047150))
ITGA2B, MFAP2, THBS1 (fibrinogen binding; Interacting selectively and non-covalently with fibrinogen, a highly soluble hexameric glycoprotein complex that is found in blood plasma and is converted to fibrin by thrombin in the coagulation cascade. (Gene Ontology, GO_0070051))
GANAB (alpha-1,3-glucosidase activity; Catalysis of the hydrolysis of terminal, non-reducing alpha-(1->3)-linked alpha-D-glucose residues with release of alpha-D-glucose. (Gene Ontology, GO_0090600))
GSTO1, GSTO2 (methylarsonate reductase activity; Catalysis of the reaction: 2 glutathione + H(+) + methylarsonate = glutathione disulfide + H(2)O + methylarsonous acid. (Gene Ontology, GO_0050610))
HACD2, HACD3, HACD4 (3-hydroxyacyl-coa dehydratase activity; Catalysis of the reaction: alkene-CoA + H2O = alcohol-CoA. Substrates are crotonoyl-CoA (producing 3-hydroxyacyl-CoA) and 2,3-didehydro-pimeloyl-CoA (producing 3-hydroxypimeloyl-CoA). (Gene Ontology, GO_0018812))
IL12A, IL12B (interleukin-12 binding; Interacting selectively and non-covalently with interleukin-12. (Gene Ontology, GO_0019972))
CCL2, CCL7, CCR2 (ccr2 chemokine receptor binding; Interacting selectively and non-covalently with a CCR2 chemokine receptor. (Gene Ontology, GO_0031727))
CHST2, CHST4, CHST5, CHST6, CHST7 (n-acetylglucosamine 6-o-sulfotransferase activity; Catalysis of the reaction: 3'-phosphoadenosine 5'-phosphosulfate + N-acetyl-D-glucosamine = adenosine 3',5'-bisphosphate + N-acetyl-D-glucosamine 6-sulfate. (Gene Ontology, GO_0001517))
DCTD (dcmp deaminase activity; Catalysis of the reaction: dCMP + H2O = dUMP + NH3. (Gene Ontology, GO_0004132))
PPOX (oxygen-dependent protoporphyrinogen oxidase activity; Catalysis of the reaction: 3 O(2) + protoporphyrinogen IX = 3 H(2)O(2) + protoporphyrin IX. (Gene Ontology, GO_0004729))
GPAT4, GPAT3, GPAM, GPAT2 (glycerol-3-phosphate o-acyltransferase activity; Catalysis of the reaction: acyl-CoA + sn-glycerol 3-phosphate = CoA + 1-acyl-sn-glycerol 3-phosphate. (Gene Ontology, GO_0004366))
HADHA, HADHB, HSD17B4 (long-chain-enoyl-coa hydratase activity; Catalysis of the reaction: a long-chain (3S)-3-hydroxyacyl-CoA = a long-chain trans-2-enoyl-CoA + H2O. A long-chain acyl-CoA is an acyl-CoA thioester where the acyl chain contains 13 to 22 carbon atoms. (Gene Ontology, GO_0016508))
MRPL58, PTRH1, PTRH2, PTRHD1 (aminoacyl-trna hydrolase activity; Catalysis of the reaction: N-substituted aminoacyl-tRNA + H2O = N-substituted amino acid + tRNA. (Gene Ontology, GO_0004045))
TPGS1, TTLL1, UBE2M (protein-glutamic acid ligase activity; Catalysis of the posttranslational transfer of one or more glutamate residues to a specific residue on a target protein. (Gene Ontology, GO_0070739))
STS (steryl-sulfatase activity; Catalysis of the reaction: 3-beta-hydroxyandrost-5-en-17-one 3-sulfate + H2O = 3-beta-hydroxyandrost-5-en-17-one + sulfate. (Gene Ontology, GO_0004773))
P2RY12 (adp receptor activity; Combining with ADP and transmitting the signal from one side of the membrane to the other to initiate a change in cell activity. (Gene Ontology, GO_0001621))
HAO1, HAO2 ((s)-2-hydroxy-acid oxidase activity; Catalysis of the reaction: (S)-2-hydroxy-acid + O2 = 2-oxo acid + hydrogen peroxide. (Gene Ontology, GO_0003973))
LPCAT1 (1-alkenylglycerophosphocholine o-acyltransferase activity; Catalysis of the reaction: 1-alkenylglycerophosphocholine + acyl-CoA = 1-alkenyl-2-acylglycerophosphocholine + CoA. (Gene Ontology, GO_0047159))
CHST3, GAL3ST3, GAL3ST4 (proteoglycan sulfotransferase activity; Catalysis of the reaction: 3'-phosphoadenosine 5'-phosphosulfate + proteoglycan = adenosine 3',5'-bisphosphate + proteoglycan sulfate. A proteoglycan is a glycoprotein whose carbohydrate units are glycosaminoglycans. (Gene Ontology, GO_0050698))
CYP39A1 (steroid 7-alpha-hydroxylase activity; Catalysis of the reaction: a steroid + donor-H2 + O2 = 7-alpha-hydroxysteroid + H2O. (Gene Ontology, GO_0008387))
AADAT (2-aminoadipate transaminase activity; Catalysis of the reaction: 2-oxoglutarate + L-2-aminoadipate = 2-oxoadipate + L-glutamate. (Gene Ontology, GO_0047536))
DAG1, LACRT, NID1, NTN4, SHH, SLIT2 (laminin-1 binding; Interacting selectively and non-covalently with laminin-1, a glycoprotein trimer with the subunit composition alpha1, beta1, gamma1. (Gene Ontology, GO_0043237))
PNP (purine-nucleoside phosphorylase activity; Catalysis of the reaction: purine nucleoside + phosphate = purine + alpha-D-ribose 1-phosphate. (Gene Ontology, GO_0004731))
SLC14A1 (urea channel activity; Catalysis of facilitated diffusion of urea (by an energy-independent process) involving passage through a transmembrane aqueous pore or channel without evidence for a carrier-mediated mechanism. (Gene Ontology, GO_0015265))
AIMP1, LARS1, MARS1, MARS2 (methionine-trna ligase activity; Catalysis of the reaction: ATP + L-methionine + tRNA(Met) = AMP + diphosphate + L-methionyl-tRNA(Met). (Gene Ontology, GO_0004825))
DIO3 (thyroxine 5-deiodinase activity)
